Viral myocarditis
Mus musculus, miEAA, KEGG mature

microRNAs (169):
mmu-let-7b-5p, mmu-miR-105, mmu-miR-106a-5p, mmu-miR-106b-5p, mmu-miR-10a-5p, mmu-miR-10b-5p, mmu-miR-1187, mmu-miR-1194, mmu-miR-1195, mmu-miR-1198-5p, mmu-miR-1199-5p, mmu-miR-122-5p, mmu-miR-1224-5p, mmu-miR-124-3p, mmu-miR-126a-5p, mmu-miR-129-1-3p, mmu-miR-129-2-3p, mmu-miR-129-5p, mmu-miR-133a-3p, mmu-miR-134-5p, mmu-miR-136-5p, mmu-miR-142a-5p, mmu-miR-148a-3p, mmu-miR-148b-3p, mmu-miR-149-5p,
mmu-miR-150-5p, mmu-miR-151-5p, mmu-miR-152-3p, mmu-miR-15a-5p, mmu-miR-16-5p, mmu-miR-17-5p, mmu-miR-181a-5p, mmu-miR-181b-5p, mmu-miR-181c-5p, mmu-miR-181d-5p, mmu-miR-1896, mmu-miR-1897-5p, mmu-miR-1930-5p, mmu-miR-195a-5p, mmu-miR-1960, mmu-miR-1968-5p, mmu-miR-19b-3p, mmu-miR-1a-3p, mmu-miR-1b-5p, mmu-miR-203-3p, mmu-miR-208a-3p, mmu-miR-208b-3p, mmu-miR-20a-5p, mmu-miR-20b-5p, mmu-miR-210-3p,
mmu-miR-223-3p, mmu-miR-24-3p, mmu-miR-290a-5p, mmu-miR-291a-3p, mmu-miR-291a-5p, mmu-miR-291b-5p, mmu-miR-292a-5p, mmu-miR-294-3p, mmu-miR-295-3p, mmu-miR-297a-5p, mmu-miR-297b-3p, mmu-miR-297b-5p, mmu-miR-297c-5p, mmu-miR-298-5p, mmu-miR-301b-3p, mmu-miR-302a-3p, mmu-miR-302b-3p, mmu-miR-302d-3p, mmu-miR-3058-5p, mmu-miR-3064-5p, mmu-miR-3065-5p, mmu-miR-3074-1-3p, mmu-miR-3077-3p, mmu-miR-3082-5p, mmu-miR-3085-3p,
mmu-miR-3089-5p, mmu-miR-3092-3p, mmu-miR-3093-5p, mmu-miR-3095-5p, mmu-miR-30e-5p, mmu-miR-31-5p, mmu-miR-3106-5p, mmu-miR-3110-5p, mmu-miR-324-3p, mmu-miR-328-3p, mmu-miR-329-3p, mmu-miR-331-3p, mmu-miR-331-5p, mmu-miR-335-5p, mmu-miR-338-5p, mmu-miR-339-5p, mmu-miR-340-5p, mmu-miR-3471, mmu-miR-3473c, mmu-miR-3473d, mmu-miR-3475-3p, mmu-miR-34a-5p, mmu-miR-362-3p, mmu-miR-362-5p, mmu-miR-378a-3p,
mmu-miR-381-3p, mmu-miR-3969, mmu-miR-409-3p, mmu-miR-425-5p, mmu-miR-434-3p, mmu-miR-449a-5p, mmu-miR-466a-3p, mmu-miR-466a-5p, mmu-miR-466b-3p, mmu-miR-466c-3p, mmu-miR-466d-3p, mmu-miR-466d-5p, mmu-miR-466e-3p, mmu-miR-466e-5p, mmu-miR-466f, mmu-miR-466h-5p, mmu-miR-466i-5p, mmu-miR-466j, mmu-miR-466k, mmu-miR-466l-3p, mmu-miR-466l-5p, mmu-miR-466m-3p, mmu-miR-466m-5p, mmu-miR-466n-3p, mmu-miR-466n-5p,
mmu-miR-466o-3p, mmu-miR-466p-3p, mmu-miR-466p-5p, mmu-miR-467g, mmu-miR-486a-5p, mmu-miR-486b-5p, mmu-miR-493-3p, mmu-miR-499-5p, mmu-miR-503-5p, mmu-miR-504-5p, mmu-miR-509-5p, mmu-miR-5098, mmu-miR-5101, mmu-miR-511-3p, mmu-miR-5114, mmu-miR-5119, mmu-miR-5125, mmu-miR-5127, mmu-miR-5133, mmu-miR-5135, mmu-miR-532-3p, mmu-miR-539-3p, mmu-miR-541-5p, mmu-miR-546, mmu-miR-665-3p,
mmu-miR-669b-5p, mmu-miR-669c-5p, mmu-miR-669m-3p, mmu-miR-669m-5p, mmu-miR-669n, mmu-miR-673-3p, mmu-miR-674-5p, mmu-miR-686, mmu-miR-692, mmu-miR-694, mmu-miR-706, mmu-miR-709, mmu-miR-712-5p, mmu-miR-743a-3p, mmu-miR-743b-3p, mmu-miR-758-3p, mmu-miR-7b-5p, mmu-miR-804, mmu-miR-93-5p
